Organism: Homo sapiens
Source: Probes & Drugs

Targets (8):
- JAK2 (Janus kinase 2): covalent; cellular pActivity 5.34
- ERBB3 (erb-b2 receptor tyrosine kinase 3): cellular pActivity 6.53
- JAK3 (Janus kinase 3): covalent
- BMX (BMX non-receptor tyrosine kinase): covalent; biochemical pActivity 7.08; cellular pActivity 7.74
- EGFR (epidermal growth factor receptor): covalent; cellular pActivity 5.8
- BTK (Bruton tyrosine kinase): covalent; biochemical pActivity 7.06
- BLK (BLK proto-oncogene, Src family tyrosine kinase): covalent
- JAK1 (Janus kinase 1): covalent; cellular pActivity 5.57

Compound: PD135100
